Organism: Rattus norvegicus
Source: Gene Ontology annotations
Aspect: biological process
Evidence codes: IBA biological aspect of ancestor; IEA electronic annotation; ISO sequence orthology; ISS sequence or structural similarity

Genes annotated directly (6):
- Nrarp (Notch-regulated ankyrin repeat protein): acts upstream of or within, ISO | involved in, IBA
- Bmp4 (bone morphogenetic protein 4): involved in, ISS; ISO
- Itgb1bp1 (integrin subunit beta 1 binding protein 1): involved in, ISO
- Sema5a (semaphorin 5A): involved in, ISS; ISO
- Epha2 (Eph receptor A2): acts upstream of or within, ISO
- Bmper (BMP-binding endothelial regulator): involved in, IEA; ISO

GO term: blood vessel endothelial cell proliferation involved in sprouting angiogenesis
The multiplication or reproduction of blood vessel endothelial cells, resulting in the expansion of a cell population contributing to sprouting angiogenesis.
Identifier: GO:0002043
Parent terms: is a endothelial cell proliferation; part of sprouting angiogenesis
